positive regulation of glial cell migration
Homo sapiens, miEAA, miRPathDB GO Biological process mature

microRNAs (1):
- hsa-miR-335-5p
